glucuronosyl-N-acetylglucosaminyl-proteoglycan 4-alpha-N-acetylglucosaminyltransferase activity (GO:0050508)
Mus musculus, miEAA, GO Annotations indirect mature

microRNAs (4):
mmu-miR-1192 mmu-miR-495-3p mmu-miR-3065-5p mmu-miR-15a-5p
